GO term: inorganic ion homeostasis
Species: Drosophila melanogaster
Database: Gene Ontology annotations
Description: Any process involved in the maintenance of an internal steady state of inorganic ions within an organism or cell.
Identifier: GO:0098771
Parent terms: is a chemical homeostasis
Child terms with annotated genes: intracellular iron ion homeostasis (21); intracellular zinc ion homeostasis (12); magnesium ion homeostasis (3); phosphate ion homeostasis (4); sulfate ion homeostasis (1); copper ion homeostasis (16); manganese ion homeostasis (1); calcium ion homeostasis (54); potassium ion homeostasis (8); sodium ion homeostasis (8); multicellular organismal-level iron ion homeostasis (2); ammonium homeostasis (2)
Aspect: biological process
Evidence codes: IBA biological aspect of ancestor; IEA electronic annotation; IMP mutant phenotype

Genes annotated directly (4):
- CG2121 (uncharacterized protein): involved in, IBA
- CG4928 (uncharacterized protein): involved in, IMP PMID:33163493; IBA
- CG3078 (uncharacterized protein): involved in, IBA
- Pdfr (Pigment-dispersing factor receptor): involved in, IEA

Further genes annotated to more specific terms (119):
CG6230, CG2901, SelG, zyd, Irp-1A, Rh50, CG17167, ABCB7, CG5348, CG33932, CG1840, nrv1, sesB, MME1, Irp-1B, RyR, MICU3, Dop1R2, Zip99C, ZnT86D, DAT, CG14036, CG7194, MCU, ATP7,
Cisd2, Syx5, IscU, nrv3, CG17593, Trpm, CG10481, up, trpl, EMRE, CG1090, SERCA, Stim, CG11975, scaf6, Ctr1A, Grx3, CG7536, Trpml, CG13223, Catsup, Oamb, CG12061, Calx, Scox,
CG12376, Itpr, Dop1R1, CG6908, nrv2, Nckx30C, CG14757, CG4704, PMCA, Mco4, CG13077, ZnT35C, CG42542, mfrn, CG13078, Amt, Ctr1B, foi, Zip42C.1, Cpn, CG5157, CG10470, CG8399, CG16935, wfs1,
Mvl, VhaAC39-1, CG42638, Trpgamma, ZnT49B, JYalpha, CG11367, CG33310, Nmdar1, Fer1HCH, CG11825, Seipin, CG14744, Zip71B, MICU1, ZnT63C, trp, ZnT33D, THADA, Grx1, CG33672, shop, Atpalpha, ZnT77C, Cib2,
Fer3HCH, Pdzd8, Psn, uex, BI-1, emei, CG30377, CG5250, anne, Fer2LCH, Atox1, fh, PXo, CG11703, Mco3, Asph, CG14743, AGBE, SPoCk
